Bardet-Biedl syndrome 9
Xenopus tropicalis, Alliance of Genome Resources disease annotations

A Bardet-Biedl syndrome that has material basis in homozygosity or compound heterozygosity for mutations in the PTHB1 gene on chromosome 7p14.

Identifier: DOID:0110131
Synonyms: BBS9; BBS9-related ciliopathy; BBS9-related condition
Parent terms: is a Bardet-Biedl syndrome
Evidence codes: IEA electronic annotation

Associated genes (1):
- bbs9 (Bardet-Biedl syndrome 9): implicated via orthology, IEA based on BBS9 (Hsa)
